Organism: Mus musculus
Source: MSigDB 2026.2.Mm, Mammalian Phenotype Ontology

Members (13):
Lpar3, Inf2, Tiparp, Ghr, Cdkn1c, Bmp2, Cenpb, Alppl2, Fshr, Akr1c18, Inhbb, Comt, B4galt1

Set: MP_ABNORMAL_GESTATIONAL_LENGTH
anomaly in the usual duration of time between when a fertilized egg implants in the wall of the uterus and the birth of offspring
Exact source: MP:0002292
